Structure: basal epithelium of anterior prostate
Species: Mus musculus
Database: Alliance of Genome Resources curated wild-type expression
Identifier: EMAPA:29800
Parent terms: part of anterior prostatic epithelium
Aspect: anatomical structure

Genes expressed here (23):
- Wnt10a (WNT family member 10A): (TS28, RNA in situ)
- Dnmt3a (DNA methyltransferase 3A): (TS28, RNA in situ)
- Axin2 (axin 2): (TS28, RNA in situ)
- Wnt6 (WNT family member 6): (TS28, RNA in situ)
- Kdm1a (lysine (K)-specific demethylase 1A): (TS28, RNA in situ)
- Trp63 (transformation related protein 63): (TS28, immunohistochemistry) PMID:21624358
- Wnt7b (WNT family member 7B): (TS28, RNA in situ)
- Wnt3a (WNT family member 3A): (TS28, RNA in situ)
- Cd24a (CD24a antigen): (TS28, RNA in situ)
- Lef1 (lymphoid enhancer binding factor 1): (TS28, RNA in situ)
- Wif1 (Wnt inhibitory factor 1): (TS28, RNA in situ)
- Dnmt1 (DNA methyltransferase 1): (TS28, RNA in situ)
- Lrp5 (low density lipoprotein receptor-related protein 5): (TS28, RNA in situ)
- Krt14 (keratin 14): (TS28, immunohistochemistry) PMID:21624358
- Rspo4 (R-spondin 4): (TS28, RNA in situ)
- Cdh1 (cadherin 1): (TS28, RNA in situ)
- Dnmt3b (DNA methyltransferase 3B): (TS28, RNA in situ)
- Wnt10b (WNT family member 10B): (TS28, RNA in situ)
- Nkx3-1 (NK3 homeobox 1): (TS28, RNA in situ)
- Sprr1a (small proline-rich protein 1A): (TS28, RNA in situ)
- Rspo1 (R-spondin 1): (TS28, RNA in situ)
- Wnt16 (WNT family member 16): (TS28, RNA in situ)
- Wnt4 (WNT family member 4): (TS28, RNA in situ)
